Organism: Schizosaccharomyces pombe
Source: Gene Ontology annotations
Aspect: biological process
Evidence codes: IBA biological aspect of ancestor; IEA electronic annotation

Genes annotated directly (1):
- rit1 (initiator methionine tRNA 2'-O-ribosyl phosphate transferase): involved in, IEA; IBA

Further genes annotated to more specific terms (1):
fmt1

GO term: charged-tRNA amino acid modification
The covalent alteration of an amino acid charged on a tRNA before it is incorporated into a protein, as in N-formylmethionine, selenocysteine or pyrrolysine.
Identifier: GO:0019988
Synonyms: charged tRNA amino acid modification; charged tRNA modification; pre-translational amino acid modification; pre-translational protein modification; pretranslation protein modification; pretranslational amino acid modification
Parent terms: is a tRNA modification
Child terms with annotated genes: conversion of methionyl-tRNA to N-formyl-methionyl-tRNA (1)
